# coronary thrombosis

Organism: Rattus norvegicus
Source: Rat Genome Database disease ontology annotations
Evidence codes: ISO sequence orthology

Coagulation of blood in any of the CORONARY VESSELS. The presence of a blood clot (THROMBUS) often leads to MYOCARDIAL INFARCTION.

Genes annotated directly (3):
- Gp6 (glycoprotein 6): ISO PMID:15306180
- Itgb3 (integrin subunit beta 3): ISO from CTD PMID:8598867
- Plat (plasminogen activator, tissue type): ISO from CTD PMID:1452937

Identifier: DOID:11847
Synonyms: coronary artery thrombosis; coronary thromboses
Parent terms: is a thrombosis; is a coronary artery disease
